Gene list: PMC9751776-ccr-22-1206 Supplementary Methods 1 suppms1.docx-2-ERBB2 ERBB2
Species: Homo sapiens
Database: Enrichr library Rummagene kinases
Study: PMC9751776
Set type: gene sets mined from supplementary tables of open-access papers
Resource: https://rummagene.com/

Genes (47):
- FCER1G (Fc epsilon receptor Ig)
- GCNT3 (glucosaminyl (N-acetyl) transferase 3, mucin type)
- ESR1 (estrogen receptor 1)
- GJB1 (gap junction protein beta 1)
- GMPR (guanosine monophosphate reductase)
- FBN1 (fibrillin 1)
- GFPT2 (glutamine--fructose-6-phosphate transaminase 2)
- FOXC2 (forkhead box C2)
- ESR2 (estrogen receptor 2)
- FOXP3 (forkhead box P3)
- GNG4 (G protein subunit gamma 4)
- ERGIC3 (ERGIC and golgi 3)
- FLT4 (fms related receptor tyrosine kinase 4)
- EZR (ezrin)
- ESD (esterase D)
- GLI2 (GLI family zinc finger 2)
- FLT1 (fms related receptor tyrosine kinase 1)
- FGFR1 (fibroblast growth factor receptor 1)
- FAS (Fas cell surface death receptor)
- GAPDH (glyceraldehyde-3-phosphate dehydrogenase)
- GFRA1 (GDNF family receptor alpha 1)
- FN1 (fibronectin 1)
- FABP4 (fatty acid binding protein 4)
- GK5 (glycerol kinase 5)
- GAD1 (glutamate decarboxylase 1)
- GMNN (geminin DNA replication inhibitor)
- FGFR4 (fibroblast growth factor receptor 4)
- FOXRED2 (FAD dependent oxidoreductase domain containing 2)
- FMN2 (formin 2)
- SLC2A1 (solute carrier family 2 member 1)
- FANCG (FA complementation group G)
- FOLR1 (folate receptor alpha)
- GALNT6 (polypeptide N-acetylgalactosaminyltransferase 6)
- FGFR3 (fibroblast growth factor receptor 3)
- FOXJ1 (forkhead box J1)
- GNA12 (G protein subunit alpha 12)
- FGF1 (fibroblast growth factor 1)
- ERBB4 (erb-b2 receptor tyrosine kinase 4)
- ERBB3 (erb-b2 receptor tyrosine kinase 3)
- HYCC2 (hyccin PI4KA lipid kinase complex subunit 2)
- FNDC3A (fibronectin type III domain containing 3A)
- FHIT (fragile histidine triad diadenosine triphosphatase)
- FAP (fibroblast activation protein alpha)
- FEN1 (flap structure-specific endonuclease 1)
- ADGRG2 (adhesion G protein-coupled receptor G2)
- CCNQ (cyclin Q)
- MTOR (mechanistic target of rapamycin kinase)
